Infantile axial hypotonia
Homo sapiens, DisGeNET, all sources

UMLS: C3806604
Class: Finding

Score 0.1 to 0.3 (17):
- FGFR3 (fibroblast growth factor receptor 3)
- GFER (growth factor, augmenter of liver regeneration)
- GM2A (ganglioside GM2 activator)
- GNB1 (G protein subunit beta 1)
- GRIN2A (glutamate ionotropic receptor NMDA type subunit 2A)
- PDE6D (phosphodiesterase 6D)
- RARS1 (arginyl-tRNA synthetase 1)
- RYR1 (ryanodine receptor 1)
- SCN8A (sodium voltage-gated channel alpha subunit 8)
- SFTPC (surfactant protein C)
- TUBB3 (tubulin beta 3 class III)
- SLC39A14 (solute carrier family 39 member 14)
- RTTN (rotatin)
- PSAT1 (phosphoserine aminotransferase 1)
- PRMT7 (protein arginine methyltransferase 7)
- PGAP3 (post-GPI attachment to proteins phospholipase 3)
- RNU12 (RNA, U12 small nuclear)
